Organism: Mus musculus
Source: CellMarker 2.0
Tissue: Brain
Condition: normal

Marker genes (1):
- Emnc: experiment (PMID 34488832)

Cell type: Endocardial cell, Brain
Cell Ontology: CL:0002350
Papers: APOΕ4 lowers energy expenditure in females and impairs glucose oxidation by increasing flux through aerobic glycolysis. Molecular neurodegeneration 2021 (PMID 34488832)
